# SILVER SULFADIAZINE

Organism: Homo sapiens
Source: DGIdb

Targets (8):
- ALOX15 (arachidonate 15-lipoxygenase): DTC
- CYP1A2 (cytochrome P450 family 1 subfamily A member 2): DTC
- CYP2C19 (cytochrome P450 family 2 subfamily C member 19): DTC
- CYP2C9 (cytochrome P450 family 2 subfamily C member 9): DTC
- EHMT2 (euchromatic histone lysine methyltransferase 2): DTC
- HPGD (15-hydroxyprostaglandin dehydrogenase): DTC
- HSD17B10 (hydroxysteroid 17-beta dehydrogenase 10): DTC
- PKM (pyruvate kinase M1/2): DTC
